Transcription factor: Epop (elongin BC and polycomb repressive complex 2 associated protein)
Organism: Mus musculus
Source: TFLink, small- and large-scale evidence (part 2 of 4)

Targets, continued:
Tdrd3, Dmrta2, Foxq1, Klhdc8a, Otud3, Mrps25, Lig3, Nthl1, Calm2, Mdc1, Pgm2l1, Entpd6, Fmr1, Pigw, Dgcr2, Elovl3, Kcnn2, Ap3d1, Nphs1, Zfp322a, Usp16, Trappc2, Dtnb, Ctsz, Ppp4r3a,
Casr, Rplp1, Trim45, Map2k6, Thop1, Hmgb3, Ehmt1, Gm19345, Ntmt1, Slc4a1ap, Arid4b, Zcchc18, Hmgn2, Slc25a26, Plekho2, Srms, Mtx1, Tnpo1, Tax1bp1, Fdx2, Usp2, Terf2ip, Acsf3, Slc22a4, Ebf4,
Gatad2a, Mus81, Cenpp, Tmed3, Utp14b, Spag4, Apaf1, Oprd1, Gm20708, Cops3, Hoxa10, Kcne5, Rspo4, Adamts20, Rgs9, Vstm2b, Mtmr14, Pcsk9, Ttc5, Ttf1, Zfyve19, Ninj1, Snrnp40, Mgat2, Dpm1,
Map7, Hoxc6, Tesk1, Agbl5, Srd5a1, Nrep, Samd13, Slc19a2, Elp5, Pacsin2, Mapkapk5, Frem1, Agk, Emc9, Ovol2, Ammecr1l, Cfap20, Rps6kb1, Arl6ip5, Snrnp27, Pbld2, Rubcn, Ehd2, Clmp, Med6,
Armcx4, Mmadhc, Blm, Shoc2, Mogat1, Nab1, Pde4d, Trub1, Clpb, Golm1, Rps29, Spag5, Gm20715, Hgh1, Stk11, Thoc2, Ttpa, Kctd19, Slc9d1, Map1b, Smc6, Snd1, Il17d, Ddx25, Plxna1,
Rab29, Rnf227, Krt86, Tdp2, Ttc19, Sbds, Enoph1, Farsb, Tmsb15l, Mis12, Cox8a, Zfp882, Cyb5r1, Vmac, Lhx3, Tnk2, Psmb6, Tlcd3a, Rpl41, Cdc7, Dyrk3, Lims2, Cacna2d3, Ak7, Zkscan1,
Atp2a2, Fam135a, Exd2, Ppp1r37, Rsph9, Asic2, Gpalpp1, Ndufb10, Mettl4, Psmc4, Dynll1, Timp1, Mamdc2, Muc1, Ttc39a, Cdh23, Dgcr6, AI854703, Odad3, Tunar, Tspan3, Gse1, Bcl7c, Rogdi, St3gal5,
Psmb4, Rab33b, Zfp507, Gabrg3, Aaas, Cst3, Cnbd2, Srgap2, Nat9, Ubap2l, Canx, Dok7, Nsun4, Ctdp1, Naxd, Mis18bp1, Zfp68, Kif20a, Lrpprc, Slc26a2, Snurf, Prdx2, Rad18, Gm10406, Trav3-3,
Btbd8, Hps5, Rasgrp2, Spata1, Chid1, Zfp26, Tada2a, Hivep2, Ckap2, Id1, Rps21, Agfg1, Lrrc38, Nkapd1, Dmkn, Atp5f1e, Bcl3, E2f2, Fancl, Mmgt2, Slc35f4, Nt5e, Gpr157, Bahd1, Ell2,
Klhl14, Pym1, Chrna7, Ephb4, Gpr62, Rnf146, Prss41, Itsn2, Ybx1, Pot1b, Psd4, Plxna4, Aga, Ncam1, Gdf6, Nans, Fosl1, Atxn2l, Zfp661, Pheta2, Furin, Dnajc17, Ap4m1, Anapc1, Ceacam1,
Ndufc1, Hscb, Mapda, Ap2s1, Rsph6a, Col5a1, Trim65, Bdp1, Clstn2, Cacna1c, Samtor, Etl4, Nagpa, Catspere2, Ssbp1, Ctcf, Tbc1d19, Sntg1, Slc31a1, Tmc8, Pced1b, Pla2g6, Tet3, Galnt16, Tbc1d2,
Tango6, Wnk2, Tmod1, Pcbd1, Snapc1, Brsk2, Asb13, Rrn3, Dlst, Trpa1, Eif4b, Cntrob, Klhl2, Sharpin, S100a3, Riok1, Rgcc, Orc3, Entpd3, Zscan12, Rarg, Hexim2, Ripor1, Tns4, Tas1r1,
Golga2, Myo1e, Mzt1, Usp29, Tppp, Nck2, Ehd1, Gpc6, Smg5, Mtrex, Aspa, Dbr1, Ccdc122, Itgb3bp, Tmem62, Il4i1, Gga3, Slc2a6, Mtap, Rps11, Dock10, Psme4, Chpf, Mmp15, Arglu1,
Wdfy3, Klf16, Gng2, Pcx, Bhlhb9, Brf1, Ndufb11, Itpripl2, Grin2c, Ccnd3, Nek7, Gid8, Rhob, Elmo1, Mon1a, Arpp19, Egr1, Rasa1, Mrps18c, Xpnpep1, Septin7, Mpg, Cotl1, Atp5mc3, Tk2,
Grhl1, Grhl2, Myzap, Rnf144a, Themis2, Efemp1, 2310009B15Rik, Slc25a11, Slc25a30, Tex30, Rundc1, Atxn7l1, Zfp612, Myo1c, Zdhhc16, Rnf225, Pmepa1, Ormdl3, Lurap1, L2hgdh, Rab15, Hirip3, Lrrc45, Sec14l1, Hccs,
Agap3, Frmd6, Dock8, Hnrnpll, Rhobtb1, Nckap5l, C1d, Cyb5d1, Gprc5b, Fkbp9, Csnk1g2, Tmc7, Syt16, Zfp457, Coa7, Large1, Ctu2, Arf2, Map3k15, Leng1, Ryk, Nop10, Insr, Lrrc1, Gm28042,
Gm5148, Mcoln1, Cacybp, Cthrc1, Rnf126, Brk1, P3h2, Ddx3y, Bahcc1, Akt1s1, Timmdc1, Tasp1, Gclc, Dusp14, Sgpp1, Sft2d1, Susd4, Ube2q2, Ptpn13, Slc9a5, Fbxo22, Tmem191, Tmem192, Kat2a, Chmp1a,
Prdm2, Itpa, Fkbp4, Cyp24a1, Shroom3, Mark4, Zfp750, Ubash3b, Zranb2, Zfp383, Sntb2, Fbxw8, Zfp943, Kiz, Dennd6a, Fbn1, Gpn2, Kctd13, Cmtm7, Qprt, C1ql1, Rasl12, Sh3gl1, Orc5, Cyb5r3,
G430095P16Rik, Oxld1, Wipi1, Upf3a, Slu7, Pcdhga8, Usp14, Spef1l, Mapk4, Nmbr, Trav8d-2, Magt1, Strn3, Pop1, Oxct1, Frmd4a, Tnfrsf21, Kremen2, Dus1l, Lrp1, Ramac, Timm44, Slc32a1, Thap4, Atrnl1,
Eif4g1, Foxj3, Top6bl, Mak16, Gtpbp1, Ash1l, Hs6st1, Zkscan6, Cpeb3, Slc6a21, Uso1, Bbs4, Lrrc58, Polk, Cav1, Galk2, Hnrnpa1, Fli1, Igf2r, Suds3, Plaat1, Farp2, Aatk, Utp23, Chmp2b,
Tmed5, Ttc13, Arrdc4, Cysrt1, Ccdc13, Adss2, Ghdc, Rps3, 9430015G10Rik, Lrrc41, Hspb8, Sgpp2, Dnajc25, Zfp93, Rrm1, Lrat, Nxn, Fgf8, Usp20, Rbm12b2, Zswim1, Saysd1, Endog, Tmem171, Neurl4,
Gtf3c6, Fzd10, Phyhipl, Ppwd1, Dut, Tmem218, Slc12a2, Ogfr, Gpc2, Vps37a, Gnao1, Mynn, Amdhd1, Ddhd1, Wsb1, Celf5, Depdc1b, Osbpl8, Slc19a1, Qsox1, Trmu, Tti2, Cxcl5, Rccd1, Mef2d,
P2ry6, Pola2, Wfdc10, Ska2, Adamts6, Tuba8, Golga7b, Nudt7, Emx1, Slc6a7, Uri1, Melk, Rpl37, Celsr2, Piwil1, Spata25, Esrp2, Kat2b, Akain1, Spart, Atp11a, Uap1, Lrrcc1, 4933424G06Rik, N4bp2,
Ube2j1, Capn7, Msh3, Zfp324, Neil2, Sbf2, Huwe1, Arhgap18, Commd4, Polh, Rps19bp1, Abcb1b, Dok4, 1110004F10Rik, Prps1, Rhod, Pcm1, Papolb, Cetn2, Kpnb1, Cav2, Lsm10, Arsa, Wfdc9, Zfp386,
Slc25a29, Arl10, Pabpc4, Angel2, Armcx1, Tmem185b, Usp32, Tekt1, Timm22, Atg2a, Dram1, Plekhh3, Rmnd5a, Dgke, Clptm1l, Lsm4, Slc22a17, Nefh, Khdrbs1, Uba2, Cldn7, Homer3, Septin11, Fbxo44, Gm43720,
Wdr1, Colgalt1, Bms1, Rere, Msh6, Cacnb4, Nrf1, Bacc1, Sstr5, Tssk6, 4933406P04Rik, Gsn, Phpt1, Uimc1, Vipas39, Snx14, Tmem108, Lysmd3, Ndufb7, Eif2b3, Caly, Cdc50b, Ralgapb, Rnf32, Foxa3,
Prkag1, Alg14, Setx, Nid2, Pkp1, Pcdhgb4, Clpp, Ankle2, Rbl1, 9430097D07Rik, Ndufaf7, Dennd2a, 1500011B03Rik, Rassf5, Stag2, Ttll6, Amotl2, Zfp277, Desi2, Pros1, Sdhaf4, Gipc3, Snx32, Tcta, Osbpl11,
Dnaja2, Dhx37, Mapk8ip3, Ilrun, Rps12, Chst3, Cpne7, Ccr9, Sergef, Ca10, Gpr68, Cblc, Dctn4, Dennd4c, Pigc, Ypel1, Epb41, Dusp26, Elavl4, Foxr1, Ahcyl1, Dkkl1, Odc1, Enkur, Tmem25,
Nemp1, Ddit4, Sdk1, Pcdh8, Mtcp1, Rrp9, Herpud2, Riox2, Mrpl34, Txnrd1, Hspbp1, Ark2n, Tmem132c, Cpeb1, Trmt1, 1700069L16Rik, Cd37, Repin1, Ska1, Gm14325, Ensa, Fam90a1b, Cherp, Ifitm1, Nptn,
Anks1, E2f5, Mpst, Kat14, Pnkd, Qrfprl, Klhl17, Endod1, Msi1, Slc25a42, Phtf1, Pjvk, Ndufa8, Elfn2, Klhl20, Stt3a, Sap30l, Pitx1, Traf3, Ifrd2, Mtarc2, Caskin2, Phospho1, Fbll1, Mbp,
Ca8, Mcm6, Psmd6, Abcc5, Vps33a, Rap2a, Itga11, Pik3r2, Matk, Hspd1, Eprs1, Nol11, Flt3, Bmpr2, Pcnx4, Aff1, Lypd6b, Nkiras1, Nt5dc1, Hoxc10, Ankhd1, Zfp329, Mrpl16, Cep128, Spaca6,
Dysf, Frs3, Hmgb2, Upk3a, Pde8a, Mkrn1, Nipal2, Bfsp1, Eef1akmt4, Adat2, Gm26920, Gan, Pik3ip1, Dock3, Alkbh1, Aprt, Leng8, L3mbtl3, Scarf2, Fhl1, Brdt, Zfp64, Med27, BC034090, Nipsnap2,
Rbm3, Ggnbp2, Prkg1, Nlgn2, Jmy, Slc16a11, Pfkp, B4galnt1, Prr5, Hap1, Fdx1, Rab11fip1, Shc1, Rhno1, Larp1, Tmsb4x, Szrd1, Resf1, Hoatz, Sgk1, Commd9, Macroh2a1, Il1r2, Slc2a13, Hacd1,
C1rl, Fam78b, Bcam, Ttc22, Magi1, Ssh2, Cdk2ap2, Atp6v1e1, Pgm1, Zmym2, Fgr, Nadsyn1, Tbcb, Atp5f1d, Rgma, Actr2, Cbr4, Izumo4, Prdm12, Esrrg, Vsig10, Nf2, Smim14, Reep6, Slc38a8,
Irx1, Ublcp1, Dars1, Anp32a, Hrk, Tbp, Snx24, AW554918, Letm1, Tmprss12, Tcp11, Dbil5, Fastkd1, Sbspon, Carm1, Med26, Sdhaf2, Cep135, Rpn2, Foxi3, Stk32b, Yipf5, Ramacl, Sbno1, Tecpr1,
Arhgap22, Htra3, Arhgef18, Pip4p1, Slc25a45, Rrm2, Cdk18, Swap70, Tmem147, Anapc11, Cdipt, Pitpnc1, Cep57l1, Mcfd2, Coq2, B9d1, Gm10549, Mindy3, Got1, Thoc3, Ganab, Idi1, Alyref, Stx5a, Atxn7,
Slc4a11, Dlx3, Cdh4, Ccndbp1, Map3k9, Kcnc1, Mier1, Tasor2, Chmp6, Cage1, Ciapin1, Nsfl1c, Ccdc81, Srsf4, Zfp961, Slc9b2, Pafah1b3, Tmeff1, Lamc3, Dguok, Med1, Fto, Cnot3, Emc1, Rtkn2,
Npr2, Anxa4, Psme3, Zhx2, Amigo1, Hoxa9, Serinc3, Aimp2, Pprc1, Grcc10, Pigp, Cdca7l, R3hdml, Rad23a, Ltbp4, Arhgap6, Matn3, Dbi, Yju2, Tmem167, Lrrfip1, Txn1, Npcd, Gm10644, Pip4k2c,
Ppat, Rhoa, Smcr8, Zmym5, Aif1l, Adhfe1, Polr3c, Pick1, Ush1g, Zc2hc1a, Polr1e, 9530068E07Rik, Pkd1, Zyg11b, Slc30a6, Msh2, Scamp5, Rab5c, Iah1, Nol3, Cdkl1, Lsm11, Derl1, Tmco6, Lrrc28,
Ubr3, Zfp7, Ptpn7, Slc10a7, Rpl15, Msx3, Cenpu, Adam10, Dzank1, Mdfic, Ednrb, Rbpms, Bloc1s4, Gimap9, Flcn, Acbd7, Hacd2, Polr2f, Eri2, Crebzf, Ppp1r3g, Rnf44, Smad9, Tmem229b, Arl2bp,
Vamp3, Lyrm2, Rnf115, Vac14, Hdhd3, Zscan26, Pfdn2, Ptpra, Psmg3, Tnpo2, Ap3b2, Gfod2, Dpp6, Lbx2, Cntd1, Cacna2d2, Snrpc, Ctdsp1, Zdhhc4, Elovl5, Cenpl, Col25a1, Alkbh5, Gpaa1, Ppp4r3b,
Slc66a1, Bin1, St6gal1, Cox17, Mtnap1, Trib3, Calcr, Amz2, St8sia3, Adpgk, Efna3, Gpatch11, Ccdc126, Shisa4, Slc25a31, Ccdc57, Adgre5, Mgarp, Mmaa, Prcp, Rnf17, AI987944, Itga4, Hid1, Gm12258,
Rwdd2a, F11r, Trim27, Uba1, Morc2a, Vps52, Hint1, Faf1, Vps16, Get1, Tsnax, Tent5b, Htra1, Tsacc, Ttll12, Vps28, Batf2, Zfp770, Dnaja1, Uba5, Atg3, Ppfibp2, Zfp945, Inhba, Ypel3,
Etfa, Nup35, Aurkaip1, Agtr1a, Tspyl3, Mnat1, Mtmr7, Dnai1, Kcmf1, Kirrel3, Ccl27a, Basp1, Mis18a, Adamts7, Bambi, Inha, Ptpn18, Mrpl55, Ripk4, Gars1, Scyl1, Fam229b, Hic2, Zfp1004, Slc12a7,
Arap1, Tnrc6b, Gsta4, Nfatc3, Psma2, Cib2, Gtf3a, Marchf7, Zfp617, Mrpl35, Fbxw17, Hnrnpdl, Pgap3, Galk1, Irgm1, Vegfc, Fam78a, Ticam2, Eomes, Emc2, Cyb5a, Galnt18, Cox11, Calu, Tubgcp6,
Mlx, Ier2, Ing1, Zfp719, Alg6, Smad1, Spag7, Tlk1, Fam3a, Slc17a7, Sec13, Septin1, Neurl2, Macir, Cdc20, Rab2b, Rph3a, Shisal2a, Phax, Fancb, Cbln2, Ro60, Zfp938, Rida, Wfdc3,
Phykpl, Kif20b, Gata4, Rtel1, Fbxw7, Nudt12, Prpf18, Siah1a, Plch1, Spryd7, Chmp4b, Cygb, Rnf214, Sec14l2, Golga3, Pwwp3b, Mdh1, Nt5c2, Chuk, Cdkn2a, Dnai2, Jmjd6, Fam50a, Fhad1, Ncoa1,
Ahnak2, Cbfb, Fah, Vamp8, Plekhg2, Plk4, Galnt4, Lrrc47, Elovl4, Stam2, Vgf, P4ha2, Degs1, Prdm10, Glcci1, Dcps, Ccdc47, Map2k5, Col8a2, Pink1, Mfge8, Tubb4b, Nopchap1, Pip4k2b, Gnmt,
Marchf6, Rgs3, Zfp641, Avl9, Dzip1, Creb1, Pelo, Gpr146, Yipf2, Cwf19l2, Mcf2l, Fbxo28, Wwp1, Polr2k, Dcp1b, Scd2, Insrr, Gpr143, Smc1a, Ttc9c, Eif3l, Arrb1, Lim2, Lyrm7, Svil,
Cox6c, Rab37, Eef1a1, Nup54, Ints12, Mphosph6, Ddx47, Agtrap, Ltbr, Tpm1, Wsb2, Itih5, Ccdc34, Rft1, Eva1a, Lyrm4, Sfr1, Zfp952, Stx12, Rdm1, Atf6b, Epb41l5, Irs4, Apmap, Pou2f1,
Atl1, Rnpep, Accs, Calr3, Ubxn2a, Fbxo5, Bivm, Irf5, Iws1, Helb, Alcam, Chd3, Cacna1h, Lats1, Zfp598, Afmid, Prdm4, Capn1, Pla2g5, Plekha1, Miga2, Pitpnb, Mest, Zkscan3, Hnrnpab,
Gk5, Fzd8, Dusp1, Npl, Brpf3, Syp, Kdm2b, Six5, Thap12, Pcgf5, Mocs2, Pou2af3, Ufl1, Terb2, Mlh1, Lmo4, Dhx29, Crtc2, Esr1, Cachd1, Optc, Gm10762, Rps15, Ift70b, Fbf1,
Gtf2h4, Ecd, Atp6v1d, Tfam, Iqcc, Ier5, Rplp2, Ptrh1, Sesn1, Chaf1b, Atoh1, Atp8b1, Atp6ap1, Fzd9, Epb41l4a, Fyn, Parp16, Ctc1, Cpox, Atp4a, Rimkla, Trim23, Tent4a, Gjc1, Tiprl,
Prickle1, Scrt2, Clic1, Ccdc30, Tbrg4, Clmn, Tbc1d8, Dgat2, Cep290, Rnpepl1, Ccnb1, 4930447C04Rik, Pgd, Pals1, Sncb, Rif1, Prps1l3, Tgds, Fst, Zfp398, Uxs1, Gmeb2, A930033H14Rik, Lrch1, Zfp1,
Chst12, Zfp646, Hk1, Ica1, Cdc42ep4, Mtmr12, Smad2, Pcdh10, Nr1d1, Borcs6, Kcp, Tulp2, Btrc, Sprtn, Ccdc97, Comtd1, Mt4, Lcmt2, Egfl7, Plxdc2, Dnajb14, Vti1b, Eif2ak2, Tbx18, Pafah2,
Naa15, Psma6, Paqr8, Cspp1, Inhca, Ly6k, Vwa5b2, Spata13, Lmtk3, Podn, Rpl8, Hepacam2, Arpc3, Jag2, Prom2, Washc1, Smim7, Taz, Rwdd1, Rufy3, H2ac12, Ercc5, Cop1, Susd2, Fhip2a,
Sel1l, Dcaf6, Slc38a9, Zfp40, Crem, Wdr59, D630044L22Rik, Xpo5, Dlgap5, Ppcdc, Pdia4, Fgd5, Fgf4, Otud1, Ano9, Vps72, Trio, Neil3, Fahd2a, H2ax, Cped1, Notch3, Mael, Zfp709, Ap1b1,
Abcb4, Zfp784, Crb2, Sema7a, Atp6v0d1, Rab20, Fmnl3, Parp2, Plxnc1, Htr3a, Litaf, Camsap2, Herc2, St3gal2, Dpm2, Rasd2, Hmces, A2m, Mrps16, Ap5z1, Hyal3, Epas1, Stk11ip, Eif2s3y, Fez1,
Inava, Dusp11, Pgm2, Plscr1, Rest, Hmox1, Pak4, Kif12, Paqr7, Hars1, Mcee, Sord, Mixl1, Adk, Rilp, Cbl, Irx5, Trim44, Tent5c, Slc7a1, Txndc17, Kantr, Hsdl2, Prune1, Tmem198b,
Mrpl30, Boll, Cfap57, Micos10, Ctnna1, Rab3a, Gpatch1, Riok3, Lbh, Sdc1, Pik3r5, Tcte2, Marchf2, Cpeb2, Coa6, Cirbp, Yae1d1, Hnrnpr, Ccdc17, Irx6, A230052G05Rik, Diablo, Pithd1, Cdh5, Bbs12,
Gm20517, B230217C12Rik, Pced1a, Rabgef1, Bltp1, Dcaf12, Rab26, Henmt1, Parn, Knop1, Syt12, Poglut2, Esyt1, Ksr1, Ccny, Stkld1, Zfp867, Thnsl2, Prr23a1, Samd1, Itgb4, Cuedc1, Por, Tox, Rps16,
Hmx2, Akr1b10, Atp6v0e2, Timm10, Pdlim7, Tmem94, Bcl11a, Txndc11, Gm8206, Spout1, Tnfrsf13c, Dock9, Necap1, Ndufb2, Acp5, Ppp1r13b, Stoml1, Man2c1, Casc3, Tmed7, Mrps15, Chrm3, Per2, Fmn1, Glrx3,
Dcaf11, Pgap1, Tro, Ywhaq, Sf3b1, Scaf8, Bicdl1, Slc47a2, Mapk1ip1, Mrps33, Man1a, Sipa1l1, Sipa1, Plk3, Tpm3, Trim41, Nat8f1, Dlg3, Ncstn, Mbnl2, Ptgfr, Tle6, Srsf11, Fam199x, Tmem151b,
Prdm14, Crebrf, Rffl, Ctf2, Dmrt2, Cbs, Ssbp3, Abat, Porcn, Itgb1bp1, Adck2, Xntrpc, Asgr2, Slx4ip, Gps1, Gpatch2l, Tmed4, Rpl10l, Gramd2a, Ubxn8, Spcs1, Atxn1l, Zfp146, Wdr45, Lasp1,
B930094E09Rik, Dmpk, Frem2, Map3k8, Galnt12, Iqank1, Col7a1, Arl8b, Lrrc42, Pdcd4, Doc2a, H2bc14, Gatm, Umps, Mgst3, Tmem80, Med19, Tiam2, Tpst1, Sox13, Caprin1, Qng1, Rad51ap1, Tmf1, Oga,
Bcas3, Exosc8, Aldh5a1, Exoc8, Nfs1, Mast4, Pif1, Purb, Atf3, Ankrd54, Otud7b, H2ac8, H2bc1, Zfp141, Mettl23, Epb41l3, Stk36, Chchd2l2, Abhd11, Foxn4, Rrp7a, 4921504E06Rik, Scg2, Sh3rf1, Lmx1a,
Zmym6, Rtn2, Mrpl51, Yeats2, Ift25, Prpsap1, Miga1, Zfp977, Arhgap4, Dchs1, Ndufb8, Dscc1, Ankrd29, Smarce1, Ercc6l, Prr14, Dnajc3, Chchd2, Rfx2, Bcl7a, Tbc1d23, Imp4, Epo, Scara3, Dnaaf4,
Galnt13, Eif6, Wdr12, Slc1a5, Dhcr24, Cul4a, Polr3a, Commd1b, Vil1, Fgf13, Toe1, Ccdc90b, Hs2st1, Stk32a, Tti1, Cyth3, Setd1a, Socs1, Mex3c, Morc4, Ripk1, Zfp458, Rfxank, Fam43b, Mrps23,
Pnpla3, Lin7c, Gas2l1, Hectd2, Ddx23, Gata3un, Ggnbp1, Acad11, Atp5pd, Cenpb, Mrpl27, Bicd2, Ttll4, Ethe1, Fau, Sqle, Pik3cd, Sertm1, Golph3l, L3mbtl1, Scrib, Gpcpd1, Srebf2, Tmem267, S1pr2,
Zbtb14, Prep, Clcn6, Rtf1, Pgm5, Ankrd12, Dll3, Ankrd13c, Prickle2, Lrp2, Nsmce2, Mgat4b, Dhx9, Mettl2, Casp8ap2, B4galnt3, Usp37, Nit2, Tmem63a, Tmem41b, Etv4, Ubfd1, Dlc1, Crtc3, Alox15,
Glmn, Urm1, Alpl, Coq9, Hspa4l, Acsl3, Mri1, Setd5, Acvr2a, Dennd11, Mylpf, Rps6kb2, Nmnat1, Otud6b, Kcnn3, Fkbp1a, Zbtb46, Irak1, Mocs1, Epha2, Plk2, Tmem240, Pdrg1, Zfp628, Gm27029,
Gripap1, Gtf2b, Tmem68, Snai2, Thyn1, Gm43552, Rragd, Plekhm1, Adgrg1, Heatr5a, Utp20, Exosc9, Adprm, Trim35, Map3k3, Map4k1, Asap2, Castor1, Ralgapa2, Map4, H1f1, Ube2m, Cnpy2, Nubp1, Ier5l,
Rdh10, Plekha3, Etv1, Rasal2, Ddx20, Lsm14b, Lgmn, Jmjd1c, Atosb, Srp19, Zc3h8, Dtwd1, Amer3, Tle3, Sys1, Efr3b, Lamtor5, Rpusd3, Spdya, Xkr4, Snx7, Dlx2, Enah, Spdye4b, Mtcl2,
Tbcd, Cep72, Nap1l3, Focad, Zfp729a, Wdr46, Nek9, Taf10, Amt, Patl1, Edf1, Nup107, Cgn, Trpm1, Pgam1, Golga1, Selenoo, Ntrk1, Pon3, Meig1, Polr3h, Flot1, Edrf1, Gm20431, Cfl2,
Gid4, Cdr2l, Trappc6b, Wasl, Dnajb12, Man2b1, Nupr2, Tagln2, Aplp2, Nr4a3, Dclre1c, Rcan1, Rtca, Vgll4, Tmx4, Ccdc40, Myl4, Foxl3, Slc25a4, Shox2, Psmf1, Klf7, Pnrc2, Ankrd46, Ppil1,
Dcaf13, Ankrd45, Msx1, Akr7a5, Fam193b, Spg21, Acsf2, Tent4b, Letmd1, Cct3, Ccdc15, Csnk1a1, Snip1, Naa25, Ddx59, Smg7, Rps2, Cyhr1, Scn9a, Ptgds, Insig2, Tmem242, Ppp1r36dn, Tpk1, Ntrk3,
Dhrs13, Npnt, Gcfc2, Hpcal1, Lman2l, Ppp2r2b, Shmt2, Pik3cb, Lrrc57, Cul4b, Tedc1, Dlgap1, Fez2, Rsf1, Chac2, Ythdf2, Sgo1, Capn3, Zdhhc24, Slc35g2, Rad21, Ppl, Irs2, Gbx1, Otop2,
Cdr2, Ldlrad4, Hcrtr1, Rbm25, Slc25a22, Tut4, Polr3k, Ntan1, Lamtor4, Fnip1, Mars2, Slc67a2, Ankrd13b, Hhatl, Zfyve16, Zwilch, Rangrf, Stag3, Lefty1, Fam110a, Rps24, Rwdd4a, Serpinh1, Med12l, S100a11,
F8a, Ttk, Acox1, Nenf, Ficd, Arhgef17, Ldlr, Pigt, Hspa5, Ube2e2, Lgalsl, Crtap, Pgrmc2, Kdm3a, Cklf, Dctn2, Abca3, Parp3, Prorsd1, Prpf38b, Idh3b, Vstm5, Arhgef28, Gtpbp3, Ptms,
Plpp5, Ttc9, Fxr1, Slc9b1, Gne, Thsd4, Abhd15, Onecut3, Anln, Nrm, Cyrib, Fam219a, Slc16a14, Cep131, Myo1g, Plaat3, Cd151, Ube2v1, Wdr83os, Fasn, Dpy19l4, Pip5k1b, Eif2s3x, Syt9, Yy1,
Ube2n, Stt3b, Gdpd4, Ndufab1, Zfp839, Nqo2, Luc7l, Mmp23, Sra1, Sdhd, Arid2, Evi5l, Pdhb, Fbln2, Eeig2, Uqcrc2, Klhl31, Piezo2, Tspan9, Cxcl2, Dennd5b, Gale, Polg2, Spata6l, Cd82,
Zfp800, Ccs, Flywch2, Camk2a, Depdc7, Pias1, Zbtb41, Hvcn1, Gdf3, Ccdc177, Ak4, Mpv17l, Tmem223, Gpr37, Eif2b4, 2310057M21Rik, Myh11, A730049H05Rik, Il20ra, Mpzl1, Ap3m2, Cep85l, Dnajc2, Ctsh, Gtf3c4,
Tmem39a, Rpp40, Cep76, Chrna9, Slc34a2, Dpy19l1, Sp3, Tcea3, AY074887, Lamtor1, Alox8, Lrrc49, Cr1l, Sf3a3, Ubb, Lekr1, Armc10, Rbm38, Osbpl7, Slc41a2, Ankrd39, Man2a2, Hip1r, Acacb, Fam43a,
Plekhm3, Tmed1, Myo6, Ascl4, Chchd6, Jkamp, Nop14, Mrpl33, Traf5, Gins1, Mbd4, Lcorl, Timm17b, Gpkow, 1700102P08Rik, Srgap1, Lemd1, Cdk8, Nkapl, Rabac1, Tgoln1, Ncam2, Mrpl9, Rragc, Gm27021,
Paxbp1, Fn3krp, Ptprd, Aldh18a1, Arpc2, Rubcnl, Apbb3, Rgl3, Pet100, Pfkm, Smu1, Trip12, Msl1, Wdr41, Pou2f2, Gfra3, Mapkbp1, Timm8a1, Cdc6, Map2k3, Cpz, Maf, Kdm5a, Nudt13, Apoo,
Edem1, Bcdin3d, Ext2, Prdx4, Psen2, Cdyl2, Txnl1, Sgcb, Rasl10a, Psmd4, Ctps2, Cdkl2, Cnst, Rasgef1c, Serpinb6a, Ube2j2, Gigyf2, Eny2, St8sia4, Vax2, Pggt1b, Tram2, Lrfn1, Panx2, Ppt1,
Ralgps1, Marveld1, Syn2, Ppef2, Noxo1, Emc7, Tgfb2, Zfp114, Ndufa9, Mier3, Mfsd8, Slc27a6, Ubac2, Szt2, Epn3, Osr2, Kdg4, Habp4, Lsm8, Zc3h12d, Nup58, C1ql2, Gm28044, Mrpl37, Ftsj3,
Zc3h12a, Slc37a2, Chga, Rangap1, Hk2, Stx11, Cog2, Urod, Tab2, Prkd2, Uvssa, Ddx10, Vat1, Slc72a1, Trmt11, Cc2d1a, Vps41, Gpr107, Slc68a1, Ccdc112, Clvs2, Numb, Fem1a, Col18a1, Ube2ql1,
Cyren, Garem2, Rps23, Sars1, Psmb1, Rabggtb, Adipor1, Ntf5, Chst8, Nol4, Naca, Bcl9l, Atp5mg, Asah1, Esco1, Copa, Idnk, Zbed3, Lancl2, Lrig2, Cul9, Fbln5, Polr3d, Rasl11a, Kcnk6,
Foxo1, Mysm1, Mbip, Luc7l2, Msantd2, Lrp11, Nradd, Kxd1, Rnf123, Hdgfl2, Neu3, Ypel5, Bub1, Sox15, Pcca, Usp28, Iftap, Usf1, Slc18a3, Myo1h, Irf6, Zfp113, Rhbdl2, Simc1, Cdh3,
Taf7, Ppan, Haghl, Srp14, Pvalb, Pfn4, Myocd, Ahcy, Actrt3, Larp7, Mroh7, Slc6a12, Uqcc2, Prkca, Itgb1, Elac2, Arc, Gfpt1, Ghr, Nxt1, Meis2, Kctd1, Noazfp, H3c2, Slc25a32,
Fam241b, Prdm6, Pkd2, Fdps, Hspg2, Scmh1, Smc2, Dazap2, Ankrd13a, Ostc, Rbmx2, Ryr2, Ppip5k1, Stard6, Elmod3, Dab1, Frmd4b, Spata18, Jmjd4, Sgce, Ppp1r21, A830005F24Rik, Synrg, Trip11, Tufm,
Polr2b, Zfp248, 2700049A03Rik, Slc4a8, Klhdc1, Rbm12, Notum, Usp33, Gm10840, Sec23b, Krr1, Saxo6, Khsrp, Ppp1r18, Ubox5, Nphs2, Kirrel1, Hes6, Tacc1, Daglb, Rgs10, Gja3, Ppic, Adamts19, Ldah,
A730071L15Rik, Mtss2, Magi3, Mfn1, Harbi1, Il1r1, Mapkapk3, Eif4ebp2, Slc25a53, Morn5, Astl, Eef1g, Rec8, Ikbip, Hipk2, Pmaip1, Vars2, Clp1, Abcb8, Kcnc3, Dohh, Alyref2, Eef2k, Spice1, Fitm2,
Rps8, Usp1, Eif3i, Smarcd1, Pfkfb1, Gm5617, Tnfrsf11a, Cmtr1, Chd5, Slc25a36, Faxc, Rpe, Cenps, Nrk, Dxo, Ube2v2, Yif1a, Lrrc10b, Cfap119, Ttll11, Thumpd3, Sertad4, Prr12, Fanca, Bmp6,
Fam163a, Atf7ip, Rbm34, Wdr82, Nsmce4a, Tubb6, Ccnk, Ube2l3, Abcd2, Far2, Syna, Col22a1, Csrp1, Rbck1, Slc46a3, Spns2, Arfgap1, Zc3hav1l, Gmps, Tmem120a, Sf3b3, Atf7ip2, Trabd2b, Abcf1, Exoc2,
Seh1l, Als2cl, Clasp1, Lancl1, Tmpo, Lrp12, Rsad1, Nemp2, Nucb1, Depdc5, Acap2, Dph5, Ube2o, Dlx4, Reps1, Abi2, Slc6a20a, Myh9, Golm2, Bloc1s5, Tnfrsf9, Pgbd5, Mfng, 2610021A01Rik, Zfhx4,
Plekha4, Ccdc149, Rabgap1l, Cdc42, Kcnh8, Inpp5j, Necab1, Lrrc8a, Prlr, Grid2ip, Cdkl3, Polr1b, Pcmtd2, 1700010I14Rik, Cyp51, Cpsf4, Coq8a, Mast2, Ak8, Rictor, Zranb1, Zcchc10, Ace, Poldip2, Ankrd16,
Zfp985, Emc4, Nxph4, 4930408O17Rik, Vps35, Syt14, Mta2, Col9a2, Pdcd5, 1600014C23Rik, Sh3bp5l, Thap11, Clpsl2, Slc38a10, Glo1, Prkci, Tlx2, Ehbp1l1, Armc8, Agbl3, S100a10, Ark2c, Cox7b, Pard6b, Lyzl4,
Ncf1, Nudt5, Wipf3, Phf6, Cdc34, Cdkn3, Mettl24, Sptbn1, Kat7, Npas2, Cry1, Trpc7, Tusc2, 1700029H14Rik, Cdkn2aip, Cystm1, Atp6v1g2, Prdx5, Trim36, Add1, Oaz1, Crebl2, Tpp2, Kctd17, Baiap2,
Kctd6, Ndufaf6, Wnt9b, Cntnap3, Hsd17b7, Dhx30, H13, Psmb8, Gm20449, Lpgat1, Gm28308, Retsat, Gsdme, Kat6a, Cdc37l1, Clcn4, Tspan33, Mmp2, Pcdha5, Scamp2, Tmem258, Gal, Crip1, Podnl1, Polr2g,
Ampd2, Krtap17-1, Mterf2, Bmpr1a, B4galnt4, Safb2, Pabpc5, Adi1, Lmcd1, Bcl6b, 6430550D23Rik, Scube1, Rbis, Ppm1e, 3110001I22Rik, Cdk7, Col9a3, Tmem33, Impa1, Arl4a, Farp1, Mcrip1, Tbc1d7, Ripply3, Dph6,
Shisa6, Gng13, Kmt5c, Dusp5, Pde8b, Rrm2b, Acbd3, Clu, Lrrc61, Tab3, Acrbp, Tmem65, Malt1, Tnfsf9, Cmc2, Cryba2, Heatr3, Ikbkb, Gphr, Epb41l2, Cyth2, Chaf1a, Dhrs7b, Nup188, Def6,
Trpv4, Mtdh, Cops8, Ccdc14, Tmem205, Snx33, Dop1a, Actl6a, Zfp182, Casd1, Stk33, Otud4, Rfk, Zscan22, Myo15b, Syce1, Prkag2, Gm5089, Sec23a, Grtp1, Clic4, Tmx2, Zfp536, Cbx6, Myh14,
Cyp4f16, Rbm10, Mertk, Mtnr1a, Ccdc106, Zmat3, Ginm1, Myo18a, Mthfd1, Dusp12, Sfrp4, Abhd8, Cbx8, Tlk2, Syt5, Rcan2, Trim39, Pigh, Nkain4, Hebp2, Them4, Lamb2, Cd9, Rpl36a, Mif4gd,
Patz1, Gadd45a, Dnmt3l, Mal, Kbtbd8, Sirt1, Rasgrf2, Gdi2, Cxcl1, Rnf14, Lig4, Shisa7, Sacs, Sema6b, Strn4, Ankrd6, Rap1a, Blvrb, Ttc4, Rbm47, Exoc6, Ak2, Ticam1, Dnm2, Pogk,
Dync2li1, Htr2c, Hcn1, Traf2, Kcnq1, Dlg1, H6pd, Asb6, Bik, Aacs, Yrdc, Arfgap3, Smdt1, Tut7, Ano4, Zbtb32, Ppp2r2a, Tspyl1, Gpr137, Tmem18, Tk1, Actn1, Top1mt, Pax7, Slc2a4,
Zbtb33, Kmt2e, Banp, Meis3, Irf4, Dnai7, Gm20458, Vasp, Xpot, Wnt11, Map1s, Eif2ak4, Shf, Gpr180, Syne1, Atpaf1, Prr14l, Epn1, Capzb, Foxh1, Meltf, Zscan10, Susd3, Prrc2a, Calm3,
St6galnac5, Gm20503, Myo10, Flot2, Entr1, Akap7, Dmtn, Vsx2, Rars2, Lrguk, Tmem116, Zfp61, Slc38a11, Fam135b, Pbk, Fam98b, Pard3, Klc2, Gm10778, Lrch2, Mansc1, Ireb2, Slc43a1, Snx6, Hykk,
Ltn1, Cndp2, Picalm, H2ac15, Wdr36, Me2, Kdelr2, Recql4, Pax6, Rps23rg1, Kars1, Htra4, Mcur1, Cdh10, Chpf2, Dctn6, Ttll5, Jade1, Umad1, Epop, Poldip3, Sult2b1, Slc2a5, Fbxo47, Vrk2,
Pfdn6, Cacnb1, Pcyt2, Zbtb12, Ankrd60, Uba6, Cpne4, Cse1l, Ctxn1, Trip4, Cercam, Ccdc50, Mgrn1, Lzts2, Aarsd1, Pcnx1, A430033K04Rik, Rfc4, Sult2a4, Fam227b, Myadm, Wdr47, Tmem127, Zfp672, Alkbh4,
Brd3, Cnih2, Ybx2, Shroom2, Pear1, Tceal8, Slc35f5, Cep112, Purg, Traf6, Fmn2, Tmem79, Cep68, Ube2b, Foxk1, Fgf3, Faf2, Sppl3, Anpep, Chd4, Strada, Ppa1, Cdt1, Zc3h10, Phb2,
Gas1, Ggta1, Psmc1, Cln3, Apoc1, Zfp871, Klf8, Dnajc19, Anp32b, Psmb2, Deup1, Spry4, Txlng, Adam17, Gk, Cdc45, Aldh9a1, Zfp953, Mdga1, Clspn, Slc6a3, Fignl2, Dcaf15, 2810021J22Rik, Cops6,
Eya2, Elovl2, Kitl, Ccpg1, Ugdh, Ube2c, Rsl1d1, Ephx4, Gdap2, Gpld1, Gbf1, Pcnx3, Rorb, Disp1, Dchs2, Prrc1, Armc6, Nde1, Grip2, Plec, Enc1, Top2a, Tcl1, Mtx2, Msi2,
Fbxo9, Akr1b1, Vdac2, Dnpep, Mlh3, Trh, Tmem9b, Dpysl3, Rexo2, Mid1ip1, 1810024B03Rik, Fbxl4, Hmcn1, Zfp286, Wbp4, Ywhae, Vps50, Mpi, Stk39, Chordc1, Fbxo33, Ino80, Arfgef2, Fam151b, Ctnnal1,
Pclo, Atoh8, Arl6, Tmem214, Pgrmc1, Acp1, Gm9936, Synpr, Prrt2, Slc8a2, Nsf, Npepl1, Zfp493, Antkmt, Pi4k2a, Plce1, Zfp384, Ubn2, Ddit3, Rad51b, Apex2, Vps35l, Ccdc134, Rpl22l1, Ppm1k,
Eif2ak3, Eif3e, Oxa1l, Nup88, Mlxipl, Cyp2u1, Bicd1, Slc50a1, Ccz1, Zfp691, Slc1a3, Gab3, Rnaseh2b, Gm5134, Ppp1r36, Higd2a, Plekhg5, Nemf, Fsbp, Mrpl36, Grpel1, Cpxm2, Wdr75, Cited2, Soat2,
Hoxa5, Fam81a, Nuak2, Slc25a17, Zmat5, Xpo1, Sco2, Kcnk2, Ost4, Aldh2, R3hdm2, Ubr5, Mrpl18, Klhl13, Bmal2, Kctd3, Tsen34, Atosa, Chmp5, Iqsec3, Mrps14, Hecw2, Tmem129, Rnf40, Marveld2,
Chd6, Cdk12, Sorl1, Ercc1, H2az1, Sulf2, Trpm7, Cstf1, She, Mrps24, Bltp3a, Lrrc74b, Kyat1, Slc11a1, Ahcyl2, Slc16a9, Uqcc3, Zfp24, Fndc4, Mrpl22, Mrpl50, Inpp1, Gramd2b, Uchl1, Zfp459
